cellular response to abiotic stimulus
Candida parapsilosis CDC317, Gene Ontology annotations

Any process that results in a change in state or activity of a cell (in terms of movement, secretion, enzyme production, gene expression, etc.) as a result of an abiotic (non-living) stimulus.

Identifier: GO:0071214
Parent terms: is a response to abiotic stimulus; is a cellular response to environmental stimulus
Child terms with annotated genes: cellular response to osmotic stress (8); cellular response to radiation (12)
Aspect: biological process
Evidence codes: IMP mutant phenotype

Genes annotated directly (1):
- OLE1 (stearoyl-CoA 9-desaturase): acts upstream of or within, IMP PMID:20974817

Further genes annotated to more specific terms (19):
- ADA2 (chromatin-binding transcription regulator)
- CBK1 (serine/threonine protein kinase)
- CPAR2_204230 (multifunctional nuclease)
- CPAR2_303960 (E2 ubiquitin-conjugating protein)
- CPAR2_700330 (ATP-dependent 3'-5' DNA helicase)
- FLC2 (flavin adenine dinucleotide transporter)
- HOG1 (mitogen-activated protein kinase)
- HYS2 (DNA-directed DNA polymerase delta subunit)
- POL3 (DNA-directed DNA polymerase delta)
- POL30 (proliferating cell nuclear antigen)
- PTC1 (type 2C protein phosphatase)
- PTC2 (type 2C protein phosphatase)
- RAD14 (Rad14p)
- RCK2 (serine/threonine protein kinase)
- RFC1 (replication factor C subunit 1)
- RFC2 (replication factor C subunit 2)
- RFC3 (replication factor C subunit 3)
- RFC4 (replication factor C subunit 4)
- RFC5 (replication factor C subunit 5)
